GO term: collagen fibril organization
Species: Homo sapiens
Database: Gene Ontology annotations
Description: Any process that determines the size and arrangement of collagen fibrils within an extracellular matrix.
Identifier: GO:0030199
Synonyms: collagen fibril organisation; fibrillar collagen organization
Parent terms: is a extracellular matrix organization
Aspect: biological process
Evidence codes: IBA biological aspect of ancestor; IC inferred by curator; IDA direct assay; IEA electronic annotation; IMP mutant phenotype; ISO sequence orthology; ISS sequence or structural similarity; NAS non-traceable author statement; TAS traceable author statement

Genes annotated directly (34):
- COL1A2 (collagen type I alpha 2 chain): involved in, IMP PMID:17211858; IMP PMID:18375391; NAS PMID:1916105; IBA; 1 more
- COL4A5 (collagen type IV alpha 5 chain): involved in, NAS PMID:29853175
- CCN3 (cellular communication network factor 3): involved in, ISO PMID:20182440
- PLOD3 (procollagen-lysine,2-oxoglutarate 5-dioxygenase 3): involved in, TAS; IBA
- COL5A2 (collagen type V alpha 2 chain): involved in, NAS PMID:37158802; IMP PMID:9425231; ISS; IBA; 1 more
- COL4A1 (collagen type IV alpha 1 chain): involved in, NAS PMID:29853175
- ADAMTS3 (ADAM metallopeptidase with thrombospondin type 1 motif 3): involved in, IC PMID:11408482; NAS PMID:11812023; TAS; IEA
- COL4A2 (collagen type IV alpha 2 chain): involved in, NAS PMID:29853175
- COL4A3 (collagen type IV alpha 3 chain): involved in, NAS PMID:29853175
- CYP1B1 (cytochrome P450 family 1 subfamily B member 1): involved in, ISS; IEA
- LUM (lumican): involved in, NAS PMID:10892350
- FBN1 (fibrillin 1): involved in, ISO PMID:20182440
- PXDN (peroxidasin): involved in, IMP PMID:22842973
- COL1A1 (collagen type I alpha 1 chain): involved in, IMP PMID:14976317; IMP PMID:15095409; IMP PMID:17211858; IMP PMID:18375391; 3 more
- GREM1 (gremlin 1, DAN family BMP antagonist): involved in, IMP PMID:15539560
- COLGALT1 (collagen beta(1-O)galactosyltransferase 1): involved in, TAS
- LOXL2 (lysyl oxidase like 2): involved in, IMP PMID:21835952; IBA
- COL12A1 (collagen type XII alpha 1 chain): involved in, NAS PMID:1427837
- COL11A2 (collagen type XI alpha 2 chain): involved in, IDA PMID:9188673; IBA; IEA
- COL2A1 (collagen type II alpha 1 chain): involved in, IMP PMID:1429602; IDA PMID:30464261; IBA; IEA
- P3H4 (prolyl 3-hydroxylase family member 4 (inactive)): involved in, ISS; IBA; IEA
- SERPINF2 (serpin family F member 2): involved in, IEA; ISS PMID:17958745
- COL5A3 (collagen type V alpha 3 chain): involved in, NAS PMID:10722718; NAS PMID:37158802; IBA
- OPTC (opticin): involved in, ISS; IBA; IEA
- TGFB2 (transforming growth factor beta 2): involved in, IDA PMID:16891397
- DDR2 (discoidin domain receptor tyrosine kinase 2): involved in, ISS; IEA
- COL14A1 (collagen type XIV alpha 1 chain): involved in, NAS PMID:2187872
- ADAMTS19 (ADAM metallopeptidase with thrombospondin type 1 motif 19): involved in, IEA; ISS (part of aortic valve morphogenesis) PMID:31844321
- COL4A6 (collagen type IV alpha 6 chain): involved in, NAS PMID:29853175
- COL4A4 (collagen type IV alpha 4 chain): involved in, NAS PMID:29853175
- COL5A1 (collagen type V alpha 1 chain): involved in, IMP PMID:11278977; IMP PMID:15095409; NAS PMID:16430677; NAS PMID:29853175; 3 more
- COLGALT2 (collagen beta(1-O)galactosyltransferase 2): involved in, TAS
- LOX (lysyl oxidase): involved in, IBA; IEA
- COL3A1 (collagen type III alpha 1 chain): involved in, NAS PMID:1672129; NAS PMID:18805790; IMP PMID:7546986; IMP PMID:9036918; 2 more

Genes annotated directly: involved in, IBA (11):
SERPINH1, COL28A1, PLOD1, DPT, P4HA1, PLOD2, CRTAP, LOXL1, COL11A1, LOXL3, LOXL4

Genes annotated directly: involved in, TAS; IEA (5):
ADAMTS14, ADAMTS2, BMP1, TLL1, TLL2

Genes annotated directly: involved in, ISS (4):
ATP7A, NF1, SCX, TGFBR1

Genes annotated directly: involved in, IEA (5):
ADAMTS12 ADAMTS7 COL7A1 COMP FMOD

Complexes and other annotated entities (10):
- Collagen type I trimer: involved in, NAS PMID:1916105
- Collagen type IV trimer variant 2: involved in, NAS PMID:29853175
- Collagen type III trimer: involved in, NAS PMID:18805790
- Collagen type IV trimer variant 3: involved in, NAS PMID:29853175
- Collagen type V trimer variant 2: involved in, NAS PMID:37158802
- Collagen type V trimer variant 3: involved in, NAS PMID:29853175
- Collagen type I homotrimer: involved in, NAS PMID:28281531
- Collagen type V trimer variant 1: involved in, NAS PMID:37158802
- Collagen type II trimer: involved in, IDA PMID:30464261
- Collagen type IV trimer variant 1: involved in, NAS PMID:29853175
